Organism: Caenorhabditis elegans
Source: Alliance of Genome Resources curated wild-type expression

Genes expressed here (3):
- egl-18 (Putative transcription factor egl-18): (Nematoda Life Stage, in situ reporter) PMID:11532911
- hlh-2 (Helix-loop-helix protein hlh-2): (Nematoda Life Stage, immunohistochemistry) PMID:9187144
- elt-6 (Transcription factor elt-6): (Nematoda Life Stage, in situ reporter) PMID:11532911

Structure: ABarapaap
embryonic cell
Identifier: WBbt:0005973
Parent terms: is a embryonic cell
